GO term: cellular response to interferon-alpha
Species: Sus scrofa
Database: Gene Ontology annotations
Description: Any process that results in a change in state or activity of a cell (in terms of movement, secretion, enzyme production, gene expression, etc.) as a result of an interferon-alpha stimulus. Interferon-alpha is a type I interferon.
Identifier: GO:0035457
Synonyms: cellular response to leukocyte interferon; cellular response to lymphoblast interferon; cellular response to lymphoblastoid interferon
Parent terms: is a response to interferon-alpha; is a cellular response to cytokine stimulus
Aspect: biological process
Evidence codes: IEA electronic annotation; ISS sequence or structural similarity

Genes annotated directly (1):
- IFNAR1 (interferon alpha and beta receptor subunit 1): involved in, IEA; ISS

Genes annotated directly: involved in, IEA (5):
- PDE12 (phosphodiesterase 12)
- GATA3 (GATA binding protein 3)
- GAS6 (growth arrest specific 6)
- RO60 (Ro60, Y RNA binding protein)
- AXL (AXL receptor tyrosine kinase)
